rna
Homo sapiens, Harmonizome dataset Phosphosite Textmining Biological Term Annotations

Set type: biological term
Association: protein-biological term associations by occurrence of biological term in abstracts of publications describing phosphosite on protein
Measurement: association by text-mining

Genes (548):
CABLES1, SLC12A5, REEP4, HDAC7, GEM, MDM2, KCNE3, SPHK2, TRIP6, CDC20, IGF2BP1, PFN2, IRAK1, MAPKAPK5, RB1, PCBP1, CASP8, PAK1, MYH9, WASF2, PPP2R5B, PEAR1, VDAC1, CDCA8, DROSHA,
DAXX, EIF2S1, ELK1, ADD1, WNK1, TRPV1, WWOX, GRIN2B, FBXO31, BLVRA, TAF7, CRYAB, POLDIP3, TRPV5, CYP3A4, PPP1R14A, TLK1, ESR1, SLC12A6, CCND1, ACTN1, STAT4, DDX5, CDC27, FOXO1,
PIK3C2A, SLC1A2, RPS6KA1, CDKN1A, CTTN, CTNNB1, AKT1S1, TOP2A, PLCG1, SAMD4B, SH3BP2, PPP1R12A, LGALS3, SIAH1, CDKN1B, RET, JUNB, BRCA1, RRM2, RALB, LDLRAP1, SNCA, HEXIM1, IGF2BP3, EIF3H,
SHC1, CENPA, CFLAR, MAPK3, RUNX2, GCH1, ERBB2, HNRNPU, APIP, JAK2, SPAG5, FOXO3, ARHGDIA, MCM2, PPP2CA, CDK7, CDC25B, DLGAP5, EIF4G1, AGO2, GAB1, NOS3, CUL5, PRKRA, LRP6,
KIR2DL1, INCENP, OCLN, STAT6, MYD88, MDC1, CAMK2A, PTBP1, SFPQ, STK24, PFKFB2, PLEKHG6, RBM5, HSPB1, MNAT1, PYGB, CASP6, DPYSL2, ARFGEF1, SP1, KIF23, CCT2, IFIH1, CASP1, MAPK1,
PIK3R1, H2BC15, PRKCZ, NFE2L2, NEUROD1, CARD11, CHUK, NR3C1, DAB2IP, HIF1A, DAB2, SOX9, XIAP, SNAI1, SLC1A6, EIF4E, CD226, CDC25A, KCNA2, PDZK1, HTT, MAPK14, EEF2K, PLSCR3, FGFR1,
STAT5A, PDCL, NTRK1, ARHGAP24, THRAP3, LEPR, RPTOR, NPHS1, SMAD6, TTYH2, NEDD4L, MAPK8, MCM7, SMC3, ETS1, OSBP, SPRY2, EWSR1, RRM2B, DSN1, NF2, ACIN1, PDHA1, PTK2B, NDRG1,
MYL2, FLNA, ILF3, CCND2, MAP3K7, PRC1, PTK6, EP300, SPACA1, COIL, UPF1, NR1H4, SGK1, HDAC5, H3C1, SHC3, ATF2, BMX, CIITA, ZNF692, WASL, NPM1, RPH3A, ARHGEF2, MAF1,
AR, HNRNPD, CNP, PLD2, PPP1R8, WEE1, MCM3, RPS6KB1, HMGA1, TP63, GRIN1, CFL1, MAGEA11, EPHA4, PPP1R3F, MAP2K3, GIT1, MAVS, FOXM1, LIMK1, MED1, RIGI, KIF11, PPP1CA, AQP5,
RELA, CHEK2, RCAN1, PTPN6, EIF2AK2, NBN, NR1I2, MYBBP1A, ZIC2, BID, OPRK1, PLCB3, TP73, RRN3, PLK1, TRPV4, BAD, SMAD1, NOX5, CAD, PTPN1, VIM, ACACA, CTPS2, EIF4G3,
KHSRP, BCL2L11, ECT2, ATIC, FAS, SMC1A, AURKAIP1, NCBP1, POLR2A, NUCLEOLIN, JUN, TCF7L2, RDX, GATA4, MKNK1, SMAD9, CARHSP1, PTRH2, CD200R1, IRF7, XRCC1, PRKCA, MCM3AP, BRAF, IRS1,
CCNT1, LCK, RPS6, GPKOW, NONO, RBM8A, H2AC13, GAP43, TRHR, BUB1, RAF1, BAX, MITF, YY1, RASSF1, POLR2F, EGFR, FBXO5, DBNL, INSR, BCL2, CPEB1, AP2B1, ELAVL1, CTBP1,
PGR, ISCU, RACK1, ARHGEF7, MAPK9, SMAD3, DEK, RNF7, NUDC, ENOX2, KHDRBS1, RIN1, TCF3, TBK1, G3BP1, PRKCB, UBE2I, H3-3A, EXO1, IQGAP1, CEBPB, SREBF2, UBTF, GJA1, FLI1,
RPS6KA4, TERF1, NCOA3, PEAK1, IRF3, ZBTB4, H2AX, PPM1G, AURKA, H1-1, AICDA, MEN1, CDK1, MYL9, GYS1, GSK3A, FOSL1, WAS, VASP, CTDP1, FUS, APBB1, SRSF1, MAPK4, MYB,
CIC, FLII, RAC1, CRTC2, SMN1, SRSF5, LIPE, TH, SPRED2, HSF1, PRKAA1, MFF, MSN, TGFBR1, ACO1, SSB, DCP1A, STK39, MEX3B, GSK3B, CASP9, PLCG2, F11R, SGO1, NKX3-1,
CBL, HDAC2, SF1, SSH1, NFKBIA, DAPK1, PEA15, STMN1, PTEN, PXN, MAP3K20, THOC5, TBC1D1, ZC3HAV1, ADRB2, MAPK7, AATF, HDAC4, BAK1, TNIK, CDK9, SNRNP70, PRKDC, PPARG, NGEF,
STAT3, GTF2I, MDM4, KLC2, PPARGC1A, BARD1, ERBB4, HNRNPK, MAP2K1, SPSB1, FRK, CUX1, SLBP, PGM1, KDR, CHEK1, PDCD4, DDX3X, CELF2, EEF2, TRIP10, CDK2, OXSR1, IGFBP3, SRC,
PDGFRB, IKBKB, SNCAIP, PTMA, SMAD2, MYC, OSTF1, EIF4EBP1, CDH5, ANKRD17, SYN1, HDAC9, FLT3, PRDX1, LRRK1, HNRNPL, STAT1, CDC73, FYN, MAPKAPK2, CCND3, CDK5, DNM1, BCL2L1, PARD3,
MAPT, PAK2, FOXO6, SREBF1, CERT1, SF3B1, CEBPA, MYL12B, NFATC4, RPS6KA3, PDPK1, SERPINA1, SUPT5H, ZBED3, HDAC6, PPP1R2, MAP3K5, USF1, CREB1, CAV1, GCM1, RAB34, NDC80, FLT4, PARP10,
CAMK1, RTN4, CCNH, BTK, TP53, PRKCD, TFCP2, AURKB, PTK2, PTPN11, FHOD1, MAP2K2, CLNS1A, DUSP6, RAPGEF1, DOK2, ZFP36, BRF1, MET, GTF2B, ANXA2, VCP, HNRNPA3, NFKB1, OPTN,
BACE1, BIRC5, EZR, CROCC, ATF1, RPS6KA5, BUB1B, H2BC3, UIMC1, CDK11B, ANP32B, TLR3, ATM, FMR1, GPI, FSCN1, HNRNPC, PRKD1, ZFP36L1, TARDBP, SMAD5, TLR8, IRS2, POLR1G, ARRB1,
NSUN2, MAP2K4, TNK2, STK11, MAPK6, NEK11, AKT1, TAB1, PIN1, CDC25C, PTPRJ, AP2M1, MTOR, SYK, STAT5B, RAD51, TTK, CCR7, PLA2G4A, SMPD1, THEMIS2, GNAI2, MCL1
